Charles Bonnet syndrome
Homo sapiens, Enrichr library Rare Diseases GeneRIF ARCHS4 Predictions

Set type: genes associated with a disease
Resource: https://www.ncbi.nlm.nih.gov/gene/about-generif

Genes (200):
SDF4 TTN JPH2 KLHL31 PPP1R12B MYL4 PI4KB FAM187B2P FAAP100 RYR2 TNS1 CXCR1 CSRP3 ZDHHC18 DGCR2 TRMT61A CXCR2 RXRA AURKAIP1 CLUH GNB2 PACSIN2 LEFTY2 TAGLN2 SMYD1
ANKRD1 SVIL SDHA CASQ2 HSF1 MMP15 DYNC2I2 PLN PRMT1 RAB1B HHATL ZFTRAF1 DHX34 PGM5 KIF1C SART1 TLR1 MYBPC3 MAML1 NDUFV1 TOM1L2 CENPB MNDA RBM42 ADCY5
ACTN2 MAP3K6 ACO2 TLR8 BCL6 FABP3 NPPA EIF5A CYP26A1 LY6E AAMP BMP10 XIRP1 CFL1 TKT PPP5C STIP1 MYL7 IGF2R PDLIM5 SMAD6 TNFRSF1A FPR1 NIBAN1 TNK1
NAMPT CSF2RB PXN GCA AP5B1 PACSIN3 EEF1D PSMC3 TSEN34 GPS1 GATA4 HSPB7 ATP2A2 DOK1 TUFM CSDC2 NUDC CRIP2 CHMP1A PKP2 PALM2AKAP2 LDB3 LRRK2 UQCRC1 EIF4G1
NMRK2 NKX2-5 KCNA5 ADAM15 DYSF POPDC2 TNNC1 CAPN1 SCYL1 NEBL STYXL2 TNNI3K MFN2 RPL8 XPO6 SYNPO2L TNNT2 SH3BP5L SLC41A1 SLC39A1 ANAPC2 PES1 CYC1 TWF2 SGTA
B4GALNT3 TNFRSF10C LRRC10 ACSL1 IMPDH1 VCP SLC39A3 LAMB2 HM13 HSPB1 VNN2 ATAD3A ELAC2 ANXA11 ZYX BSG SLC8A1 FLOT1 SMG5 CDC37 USP19 RPN1 RPTOR XAB2 XXBAC-B562F10.12
AP2M1 TPD52L2 FLII SBK2 MYOZ2 ADRM1 UNC45B SBK3 UPF1 ARF1 MYZAP MYL9 SCN5A HRC TUBB4B CLTB RNH1 TBX5 ADCY6 PPP2R1A RNF149 MYH6 MAPKAPK3 PRELID1 RAB35
SLC4A2 FPR2 NADK MAP1S SKIC2 GPAA1 NPPB PROK2 MYOM1 ESRRA DAPK3 FCGR3B OAZ1 MYBBP1A OGDH SORBS2 SBNO2 AKT1 PRCC COPE SLC25A4 SNRPB FGF17 P2RY13 MAF1
